# GO0061154 endothelial tube morphogenesis

Organism: Mus musculus
Source: miEAA, miRWalk GO mature

microRNAs (3):
- mmu-miR-200a-3p
- mmu-miR-324-3p
- mmu-miR-9-5p
